Organism: Mus musculus
Source: Alliance of Genome Resources disease annotations
Evidence codes: IEA electronic annotation; TAS traceable author statement

Associated genes (2):
- Cln3 (CLN3 lysosomal/endosomal transmembrane protein, battenin): implicated via orthology, IEA based on Cln3 (Dme)
- Ppt1 (palmitoyl-protein thioesterase 1): implicated, TAS (Ppt1<tm1.1Dprc>) PMID:25205113; TAS (Ppt1<tm1Aj>) PMID:15649713; TAS (Ppt1<tm1Hof>) PMID:22031903 | implicated via orthology, IEA based on PPT1 (Hsa), Ppt1 (Dme)

Disease: neuronal ceroid lipofuscinosis 1
A neuronal ceroid lipofuscinosis that is characterized by variable age of onset of symptoms (progressive dementia, seizures, and progressive visual failure) and lipopigment pattern of granular osmiophilic deposits, and has material basis in homozygous or compound heterozygous mutation in the PPT1 gene on chromosome 1p34.
Identifier: DOID:0110721
Synonyms: CLN1; INCL; infantile neuronal ceroid lipofuscinosis (INCL); neuronal ceroid lipofuscinosis 1, infantile; neuronal ceroid lipofuscinosis 1, variable age of onset; neuronal ceroid lipofuscinosis, infantile
Parent terms: is a autosomal recessive disease; is a neuronal ceroid lipofuscinosis
